# DNA-directed DNA polymerase activity

Organism: Dictyostelium discoideum
Source: Gene Ontology annotations
Aspect: molecular function
Evidence codes: IBA biological aspect of ancestor; IEA electronic annotation; ISS sequence or structural similarity

Catalysis of the reaction: deoxynucleoside triphosphate + DNA(n) = diphosphate + DNA(n+1); DNA-template-directed extension of the 3'-end of a DNA strand by one nucleotide at a time.

Genes annotated directly (4):
- polD1 (DNA polymerase delta catalytic subunit): enables, IEA; ISS; IBA
- DDB_G0294609 (hypothetical protein): contributes to, IBA
- polZ (DNA polymerase zeta catalytic subunit): enables, IEA; ISS; IBA
- DDB_G0283189 (hypothetical protein): enables, IEA; ISS; IBA

Genes annotated directly: enables, IEA (105):
- DDB_G0273879 (hypothetical protein)
- DDB_G0270458 (hypothetical protein)
- DDB_G0281535 (hypothetical protein)
- DDB_G0286823 (hypothetical protein)
- DDB_G0277521 (hypothetical protein)
- DDB_G0272400 (hypothetical protein)
- DDB_G0273761 (hypothetical protein)
- DDB_G0277711 (hypothetical protein)
- DDB_G0285835 (hypothetical protein)
- DDB_G0276983 (hypothetical protein)
- DDB_G0293152 (hypothetical protein)
- DDB_G0268580 (hypothetical protein)
- DDB_G0267240 (hypothetical protein)
- DDB_G0293818 (hypothetical protein)
- DDB_G0281297 (hypothetical protein)
- DDB_G0293964 (hypothetical protein)
- DDB_G0292372 (hypothetical protein)
- DDB_G0270852 (hypothetical protein)
- DDB_G0293918 (hypothetical protein)
- DDB_G0280011 (hypothetical protein)
- DDB_G0294338 (hypothetical protein)
- DDB_G0291884 (hypothetical protein)
- DDB_G0292452 (hypothetical protein)
- DDB_G0273327 (hypothetical protein)
- DDB_G0267780 (hypothetical protein)
- DDB_G0270650 (hypothetical protein)
- DDB_G0291878 (hypothetical protein)
- DDB_G0273345 (hypothetical protein)
- DDB_G0294320 (hypothetical protein)
- DDB_G0282753 (hypothetical protein)
- DDB_G0268524 (hypothetical protein)
- DDB_G0269056 (hypothetical protein)
- DDB_G0285841 (hypothetical protein)
- DDB_G0267366 (hypothetical protein)
- DDB_G0270860 (hypothetical protein)
- DDB_G0292338 (hypothetical protein)
- DDB_G0287447 (DNA polymerase III, epsilon subunit)
- DDB_G0281455 (hypothetical protein)
- DDB_G0285089 (hypothetical protein)
- DDB_G0279055 (hypothetical protein)
- DDB_G0280031 (hypothetical protein)
- DDB_G0293490 (hypothetical protein)
- DDB_G0268608 (hypothetical protein)
- DDB_G0285325 (hypothetical protein)
- DDB_G0293350 (hypothetical protein)
- DDB_G0267210 (hypothetical protein)
- DDB_G0270792 (hypothetical protein)
- DDB_G0289107 (hypothetical protein)
- DDB_G0292796 (hypothetical protein)
- DDB_G0276981 (hypothetical protein)
- DDB_G0276171 (hypothetical protein)
- DDB_G0281941 (hypothetical protein)
- DDB_G0286547 (hypothetical protein)
- DDB_G0279691 (hypothetical protein)
- DDB_G0274753 (hypothetical protein)
- DDB_G0293630 (hypothetical protein)
- DDB_G0276197 (hypothetical protein)
- DDB_G0270950 (hypothetical protein)
- DDB_G0294236 (hypothetical protein)
- DDB_G0268340 (hypothetical protein)
- DDB_G0289805 (hypothetical protein)
- DDB_G0267212 (hypothetical protein)
- DDB_G0276387 (hypothetical protein)
- DDB_G0285305 (hypothetical protein)
- DDB_G0282797 (hypothetical protein)
- DDB_G0285317 (hypothetical protein)
- DDB_G0291223 (hypothetical protein)
- DDB_G0279389 (hypothetical protein)
- DDB_G0291958 (hypothetical protein)
- DDB_G0291940 (hypothetical protein)
- DDB_G0270954 (hypothetical protein)
- DDB_G0269036 (hypothetical protein)
- DDB_G0269098 (hypothetical protein)
- DDB_G0275221 (hypothetical protein)
- DDB_G0268944 (hypothetical protein)
- DDB_G0271018 (hypothetical protein)
- DDB_G0275943 (hypothetical protein)
- DDB_G0267326 (hypothetical protein)
- DDB_G0294180 (hypothetical protein)
- DDB_G0277365 (hypothetical protein)
- DDB_G0291620 (hypothetical protein)
- DDB_G0272290 (hypothetical protein)
- DDB_G0292260 (hypothetical protein)
- DDB_G0281491 (hypothetical protein)
- DDB_G0276313 (hypothetical protein)
- DDB_G0269072 (hypothetical protein)
- DDB_G0270886 (hypothetical protein)
- DDB_G0270464 (hypothetical protein)
- DDB_G0291964 (hypothetical protein)
- polD2 (DNA polymerase delta subunit 2)
- DDB_G0267342 (hypothetical protein)
- DDB_G0294346 (hypothetical protein)
- DDB_G0280521 (hypothetical protein)
- DDB_G0267338 (hypothetical protein)
- DDB_G0269266 (hypothetical protein)
- DDB_G0271452 (hypothetical protein)
- DDB_G0267304 (hypothetical protein)
- DDB_G0279127 (hypothetical protein)
- DDB_G0267356 (hypothetical protein)
- DDB_G0270770 (hypothetical protein)
- DDB_G0267362 (hypothetical protein)
- DDB_G0293764 (hypothetical protein)
- DDB_G0274837 (hypothetical protein)
- DDB_G0292060 (hypothetical protein)
- DDB_G0268508 (hypothetical protein)

Genes annotated directly: enables, IEA; IBA (5):
- DDB_G0282679 (hypothetical protein)
- DDB_G0287149 (UMUC-like DNA-repair protein)
- polA (3'-5' exonuclease domain-containing protein)
- polA1 (DNA polymerase alpha catalytic subunit)
- polB (DNA polymerase X family protein)

Identifier: GO:0003887
Parent terms: is a DNA polymerase activity
